Structure: transient extrinsic neuron of pupal optic lobe
Species: Drosophila melanogaster
Database: Alliance of Genome Resources curated wild-type expression
Description: An extrinsic neuron of the optic lobe that is only present during pupal development. The projections of these neurons wrap the dorsal and ventral edges of all optic lobe neuropils except the lamina. They originate from progenitors at the tips of the outer proliferation centre and are cleared by apoptosis during late pupal stages. They specifically express dimmed (FBgn0023091) and portabella (FBgn0043005) (Ozel et al., 2021).
Identifier: FBbt:00058013
Synonyms: TE; TE neuron
Parent terms: is a interneuron; is a CNS neuron
Child terms with annotated genes: ventral transient extrinsic neuron of pupal optic lobe (1)

Genes expressed here (3):
- bsh (brain-specific homeobox): (pupal stage, in situ reporter) PMID:33149298
- dimm (dimmed): (pupal stage, in situ reporter) PMID:33149298
- Fs (Follistatin): (pupal stage, in situ reporter) PMID:33149298

Further genes annotated to more specific terms (1):
- Wnt4 (Wnt oncogene analog 4)
